Organism: Mus musculus
Source: miEAA, miRWalk GO mature

microRNAs (18):
mmu-miR-136-5p, mmu-miR-31-5p, mmu-miR-370-3p, mmu-let-7b-5p, mmu-miR-425-5p, mmu-miR-93-5p, mmu-miR-541-5p, mmu-miR-324-3p, mmu-miR-124-3p, mmu-miR-106b-5p, mmu-miR-20a-5p, mmu-miR-362-5p, mmu-miR-340-5p, mmu-miR-145a-5p, mmu-miR-758-3p, mmu-miR-143-3p, mmu-miR-9-5p, mmu-miR-17-5p

microRNA set: GO0010634 positive regulation of epithelial cell migration
